cytoskeletal motor activity
Sus scrofa, Gene Ontology annotations

Generation of force resulting in movement, for example along a microfilament or microtubule, or in torque resulting in membrane scission or rotation of a flagellum. The energy required is obtained either from the hydrolysis of a nucleoside triphosphate or by an electrochemical proton gradient (proton-motive force).

Identifier: GO:0003774
Parent terms: is a molecular_function
Child terms with annotated genes: microfilament motor activity (30); microtubule motor activity (61)
Aspect: molecular function
Evidence codes: IBA biological aspect of ancestor; IDA direct assay; IEA electronic annotation

Genes annotated directly (2):
- MYL3 (myosin light chain 3): enables, IBA
- MYO6 (myosin VI): enables, IDA PMID:10519557; IEA

Genes annotated directly: enables, IEA (81):
- A0A287AMU3
- A0A287AYW1
- A0A8W4FFN5
- CENPE (centromere protein E)
- F1SBY7
- F1SSA6
- GPR88 (G protein-coupled receptor 88)
- KIF11 (kinesin family member 11)
- KIF12 (kinesin family member 12)
- KIF13A (kinesin family member 13A)
- KIF14 (kinesin family member 14)
- KIF15 (kinesin family member 15)
- KIF16B (kinesin family member 16B)
- KIF17 (kinesin family member 17)
- KIF18A (kinesin family member 18A)
- KIF18B (kinesin family member 18B)
- KIF19 (kinesin family member 19)
- KIF1A (kinesin family member 1A)
- KIF1B (kinesin family member 1B)
- KIF1C (kinesin family member 1C)
- KIF20A (kinesin family member 20A)
- KIF20B (kinesin family member 20B)
- KIF21A (kinesin family member 21A)
- KIF21B (kinesin family member 21B)
- KIF22 (kinesin family member 22)
- KIF23 (kinesin family member 23)
- KIF24 (kinesin family member 24)
- KIF26A (kinesin family member 26A)
- KIF26B (kinesin family member 26B)
- KIF27 (kinesin family member 27)
- KIF2A (kinesin family member 2A)
- KIF2B (kinesin family member 2B)
- KIF2C (kinesin family member 2C)
- KIF3A (kinesin family member 3A)
- KIF3B (kinesin family member 3B)
- KIF3C (kinesin family member 3C)
- KIF4A (kinesin family member 4A)
- KIF5A (kinesin family member 5A)
- KIF5B (kinesin family member 5B)
- KIF5C (kinesin family member 5C)
- KIF7 (kinesin family member 7)
- KIF9 (kinesin family member 9)
- KIFC1 (kinesin family member C1)
- KIFC2 (kinesin family member C2)
- KIFC3 (kinesin family member C3)
- LOC100736765 (myosin-6)
- LOC110259833 (kinesin-like protein KIF19)
- MYH1 (myosin, heavy chain 1, skeletal muscle, adult)
- MYH11 (myosin heavy chain 11)
- MYH13 (myosin heavy chain 13)
- MYH14 (myosin heavy chain 14)
- MYH15 (myosin heavy chain 15)
- MYH2 (myosin, heavy chain 2, skeletal muscle, adult)
- MYH3 (myosin heavy chain 3)
- MYH4 (myosin, heavy chain 4, skeletal muscle)
- MYH7 (myosin heavy chain 7)
- MYH7B (myosin heavy chain 7B)
- MYH8 (myosin heavy chain 8)
- MYH9 (myosin heavy chain 9)
- MYO10 (myosin X)
- MYO15B (myosin XVB)
- MYO16 (myosin XVI)
- MYO18A (myosin XVIIIA)
- MYO18B (myosin XVIIIB)
- MYO19 (myosin XIX)
- MYO1A (myosin IA)
- MYO1B (myosin IB)
- MYO1C (myosin IC)
- MYO1D (myosin ID)
- MYO1E (myosin IE)
- MYO1F (myosin IF)
- MYO1G (myosin IG)
- MYO1H (myosin IH)
- MYO3B (myosin IIIB)
- MYO5A (myosin VA)
- MYO5B (myosin VB)
- MYO5C (myosin VC)
- MYO7A (myosin VIIA)
- MYO7B (myosin VIIB)
- MYO9A (myosin IXA)
- MYO9B (myosin IXB)

Further genes annotated to more specific terms (21):
- DNAH12 (dynein axonemal heavy chain 12)
- DNAH17 (dynein axonemal heavy chain 17)
- MYL6 (myosin light chain 6)
- ACTC1 (actin alpha cardiac muscle 1)
- KIF6 (kinesin family member 6)
- DNAH2 (dynein axonemal heavy chain 2)
- DNAI2 (dynein axonemal intermediate chain 2)
- DYNC1H1 (dynein cytoplasmic 1 heavy chain 1)
- DYNC2H1 (dynein cytoplasmic 2 heavy chain 1)
- DNAH10 (dynein axonemal heavy chain 10)
- DNAH11 (dynein axonemal heavy chain 11)
- DNAH9 (dynein axonemal heavy chain 9)
- DNAH14 (dynein axonemal heavy chain 14)
- DNAH5 (dynein axonemal heavy chain 5)
- DNAH8 (dynein axonemal heavy chain 8)
- DNAH6 (dynein axonemal heavy chain 6)
- A0A8W4FML5
- DNAH3 (dynein axonemal heavy chain 3)
- DNAH7 (dynein axonemal heavy chain 7)
- KIF13B (kinesin family member 13B)
- DNAH1 (dynein axonemal heavy chain 1)
